# regulation of action potential firing rate

Organism: Gallus gallus
Source: Gene Ontology annotations
Aspect: biological process
Evidence codes: IEA electronic annotation

Any process that regulates the frequency of action potentials in a spike train.

Genes annotated directly (2):
- KCNK3 (potassium two pore domain channel subfamily K member 3): involved in, IEA
- KCNK9 (potassium two pore domain channel subfamily K member 9): involved in, IEA

Identifier: GO:0099605
Parent terms: is a regulation of action potential
